microRNA set: Highly expressed in Dermal papilla cell
Species: Homo sapiens
Database: miEAA, Cellular miRNAome Highly expressed mature

microRNAs (11):
hsa-let-7a-5p, hsa-let-7f-5p, hsa-miR-100-5p, hsa-miR-10b-5p, hsa-miR-125b-5p, hsa-miR-127-3p, hsa-miR-143-3p, hsa-miR-21-5p, hsa-miR-22-3p, hsa-miR-26a-5p, hsa-miR-27a-3p
